MSpapaapa
Caenorhabditis elegans, Alliance of Genome Resources curated wild-type expression

embryonic cell

Identifier: WBbt:0006627
Parent terms: is a embryonic cell

Genes expressed here (2):
- elt-6 (Transcription factor elt-6): (Nematoda Life Stage, in situ reporter) PMID:11532911
- egl-18 (Putative transcription factor egl-18): (Nematoda Life Stage, in situ reporter) PMID:11532911
